# isolated growth hormone deficiency type IB

Organism: Xenopus tropicalis
Source: Alliance of Genome Resources disease annotations
Evidence codes: IEA electronic annotation

An isolated growth hormone deficiency characterized by autosomal recessive inheritance of low but detectable levels of GH, short stature, significantly retarded bone age, and a positive response and immunologic tolerance to growth hormone therapy that has material basis in mutation in the GH1 or GHRHR genes on chromosomes 17q23.3 and 7p14.3, respectively.

Associated genes (1):
- gh2 (growth hormone 2): implicated via orthology, IEA based on GH1 (Hsa)

Identifier: DOID:0060874
Synonyms: congenital IGHD type IB; congenital isolated GH deficiency type IB; congenital isolated growth hormone deficiency type IB; dwarfism of Sindh; GHRHR-RELATED CONDITION; GHRHR-RELATED DISORDERS
Parent terms: is a isolated growth hormone deficiency; is a pituitary gland disease
